# IL3

Organism: Homo sapiens
Source: NetPath, Enrichment Map gene sets

Genes (38):
- ATF1 (activating transcription factor 1)
- BAD (BCL2 associated agonist of cell death)
- BCL2L1 (BCL2 like 1)
- BCL2L11 (BCL2 like 11)
- CREB1 (cAMP responsive element binding protein 1)
- CRK (CRK proto-oncogene, adaptor protein)
- CRKL (CRK like proto-oncogene, adaptor protein)
- CSF2RB (colony stimulating factor 2 receptor subunit beta)
- DOK1 (docking protein 1)
- FES (FES proto-oncogene, tyrosine kinase)
- FOXO1 (forkhead box O1)
- GAB2 (GRB2 associated binding protein 2)
- GATA2 (GATA binding protein 2)
- GSK3A (glycogen synthase kinase 3 alpha)
- GSK3B (glycogen synthase kinase 3 beta)
- HRAS (HRas proto-oncogene, GTPase)
- IL3 (interleukin 3)
- INPP5D (inositol polyphosphate-5-phosphatase D)
- KCNIP3 (potassium voltage-gated channel interacting protein 3)
- LYN (LYN proto-oncogene, Src family tyrosine kinase)
- MAP2K1 (mitogen-activated protein kinase kinase 1)
- MAPK1 (mitogen-activated protein kinase 1)
- NFKB1 (nuclear factor kappa B subunit 1)
- PIK3CD (phosphatidylinositol-4,5-bisphosphate 3-kinase catalytic subunit delta)
- PIK3R1 (phosphoinositide-3-kinase regulatory subunit 1)
- PIK3R2 (phosphoinositide-3-kinase regulatory subunit 2)
- PPP2CA (protein phosphatase 2 catalytic subunit alpha)
- PRKCA (protein kinase C alpha)
- PRKCB (protein kinase C beta)
- PTPN6 (protein tyrosine phosphatase non-receptor type 6)
- PTPRC (protein tyrosine phosphatase receptor type C)
- RARA (retinoic acid receptor alpha)
- RXRA (retinoid X receptor alpha)
- SHC1 (SHC adaptor protein 1)
- SOCS2 (suppressor of cytokine signaling 2)
- SOCS3 (suppressor of cytokine signaling 3)
- YWHAB (tyrosine 3-monooxygenase/tryptophan 5-monooxygenase activation protein beta)
- YWHAZ (tyrosine 3-monooxygenase/tryptophan 5-monooxygenase activation protein zeta)
